Gene list: HT-1376
Species: Homo sapiens
Database: Harmonizome dataset COSMIC Cell Line Gene Mutation Profiles
Set type: cell line
Association: gene-cell line associations by mutation of gene in cell line
Measurement: gene mutation by data aggregation

Genes (486):
ABCA13, ABCB1, ABCC3, ABCG8, ACACA, ACADS, ACO1, ACTL7A, ACTRT2, ADAM17, ADAM22, ADAM23, ADAMTS15, ADAMTSL2, ADGB, ADGRA1, AFP, AHNAK, AHNAK2, ALDH3A2, ALG13, ALOX15B, AMY2B, ANK3, ANKRD36,
ANKRD36C, ANKRD52, APOBEC3F, ARHGEF33, ARID1A, ARL2, ARPP21, ART4, ASIC4, ASXL1, ATG14, ATP2B1, ATRNL1, AUP1, AVL9, BAIAP2L2, BCAR3, BCHE, BCL11A, BIN3, BMP3, BMP7, BOD1L1, BPHL, BRD10,
BSN, BUD13, C7, CACNA1B, CAMKMT, CARMIL2, CASP4, CASS4, CATSPERB, CCDC110, CCDC146, CCDC150, CCNF, CCNT1, CCT6A, CD5, CDC42BPB, CDCA8, CDH16, CDK5RAP2, CDK5RAP3, CDK8, CDKN1A, CELF5, CELSR3,
CEP170, CEP192, CFAP46, CHAF1A, CHMP4C, CHRM3, CHRNA6, CIDEB, CLEC1A, CLEC4F, CNGB3, CNOT1, CNTROB, COL24A1, COP1, CPT1A, CUL5, CWC22, CYP19A1, CYP3A5, DAGLA, DCAF12, DDI1, DDX21, DECR1,
DEDD2, DEFB128, DGKB, DGKD, DGUOK, DHRS13, DHRS7B, DHX38, DIDO1, DISP3, DMAP1, DMXL1, DNAH17, DNAH9, DNAJC13, DOCK7, DPPA3, DRC3, DTNA, DUSP8, DYNC2I1, ECHDC1, EEA1, EEF2K, EFCAB5,
EFTUD2, ELK4, EMILIN3, EPHA4, ERC2, ERCC6L2, ESYT3, ETV1, EZR, FAM117A, FAM120A, FAM120AOS, FAM90A1, FARS2, FAT1, FAT4, FBH1, FBN1, FLNB, FLT3LG, FOCAD, FUBP3, GABRG3, GAP43, GCC2,
GLA, GNE, GNPTAB, GOLGA6C, GOLGA8IP, GPATCH11, GPNMB, GPR180, GPR37, GREB1, GRK3, GUCA1C, GUCY2C, H2AC17, HAO1, HCN1, HCN2, HDHD2, HEATR5A, HECTD1, HECW2, HFM1, HIC2, HIVEP3, HLA-C,
HNRNPC, HOXA13, HOXD8, HSPA9, IGF2, IKZF3, IL1RAPL1, IL7, INO80, INSYN2A, IRF2BP1, IRS1, ISG20, ITGA4, ITGA5, ITPKB, ITPR1, ITPRIP, JAK3, JARID2, KANK4, KCNB2, KCNQ1, KCNQ2, KDM1A,
KDM4A, KDM6A, KIAA0586, KIAA0753, KIAA0825, KIAA1614, KIAA1671, KIF1A, KMT2D, KRT10, KRT6B, KRT6C, KRTAP25-1, L1CAM, LANCL2, LBP, LCT, LEPR, LILRB3, LIPI, LIPK, LOXHD1, LRP6, LRPPRC, LRRC28,
LRRK1, LSM14B, MACROH2A1, MAGEC1, MAMDC4, MAN2B1, MAP2K6, MAP4K1, MAP4K3, MAPK14, MAPK8IP3, MARK3, MBOAT2, MCU, MEGF10, MKI67, MLH1, MORC2, MOV10L1, MPZ, MRE11, MRPL39, MRPS30, MTCL1, MTF2,
MUC21, MUC3A, MUC3B, MUC4, MUC5B, MUC6, MUCL3, MYBPC2, MYEF2, MYH1, MYH4, MYH6, MYH7, MYO16, MYO18A, MYO9B, NAE1, NAV1, NCR3LG1, NEK10, NEK6, NIPBL, NLGN4X, NLRP5, NME8,
NOL4, NOP58, NOTCH2, NPDC1, NPY1R, NRP2, NUP155, NWD2, OBSCN, OCA2, OPRPN, OR10V1, OR2L13, OR2S2, OR4F15, OR4K2, OR52A5, OR52L1, OR5J2, OR6C3, OR8H1, ORC1, OS9, OSCP1, OXTR,
PABPC1L, PABPN1L, PAN3, PARD6G, PC, PCDH17, PCDHA13, PCDHA7, PCDHA8, PCDHB13, PCDHB18P, PCDHG@, PCDHGA2, PCDHGA5, PCDHGB4, PDK4, PDZD2, PDZRN4, PGD, PHACTR1, PHF20L1, PHRF1, PIEZO2, PIK3C2A, PKHD1L1,
PLEKHH2, PLSCR2, PLXDC2, PMEPA1, PMS2, POGZ, POR, POTEJ, POU2F1, PPFIA2, PPP3CC, PRKCH, PRKCI, PRKD1, PROZ, PRR14L, PRRC2A, PTGIS, PTPN21, PTPRG, PTPRU, PTPRZ1, PXYLP1, RABGAP1L, RARG,
RASA3, RB1, RBM47, REG3A, REL, REST, RFLNB, RFTN1, RGS22, RHOBTB1, RHOBTB3, RHPN1, RIF1, RIMBP3, ROBO2, ROM1, RPL26, RPP14, RTF1, RTN4, RYR3, SACK1D, SAXO6, SCFD2, SCN8A,
SERPINA9, SERPINC1, SETD2, SEZ6L, SFPQ, SHANK1, SIPA1L1, SLC13A5, SLC22A14, SLC24A1, SLC25A23, SLC38A8, SLC4A11, SLC5A2, SLC6A14, SLC71A3P, SLC9A5, SMAD3, SMARCA4, SMARCB1, SMARCD2, SNAP23, SNAPC4, SOX13, SPACA7,
SPEG, SPG7, SPTBN5, STAU2, STK32A, STXBP5L, SUZ12, SVEP1, SWT1, SYNE1, SYT2, TAF3, TALDO1, TAS2R30, TATDN2, TBC1D3P2, TBL1XR1, TENM4, TESPA1, TEX14, TG, TGFBR3, TIGD7, TMC8, TMEM126A,
TMEM179B, TNP2, TNRC6B, TNS3, TOM1, TOPBP1, TP53, TP63, TPP2, TRAPPC12, TRAPPC6B, TRDN, TRIO, TRIP10, TRPC6, TRPM1, TSKU, TSPYL4, TTC3, TTN, TUBA3C, TUBA3D, TUT4, ULK1, USH2A,
USP1, USP8, UTP18, VCAN, VSTM2B, VSTM2L, VWA3B, WDR90, WIPF3, WNT4, WWC2, XPNPEP2, YES1, YTHDC1, ZBBX, ZC3H18, ZC3HAV1, ZNF142, ZNF197, ZNF236, ZNF251, ZNF263, ZNF33A, ZNF362, ZNF408,
ZNF418, ZNF484, ZNF514, ZNF562, ZNF646, ZNF658, ZNF678, ZNF778, ZNF862, ZSCAN5C, ZSWIM4
